Pathway: Vasopressin synthesis
Species: Homo sapiens
Database: PANTHER Pathway, Enrichment Map gene sets
Identifier: P04395

Genes (2):
AVP, OXT
